Gene set: PMC10907749__F4
Species: Homo sapiens
Database: Harmonizome dataset PFOCR Pathway Figure Associations 2024
Description: T. gondii antigen alters the signaling pathway of the host cell (Pathway Figure Optical Character Recognition, )
Study: PMC10907749
Link: https://pfocr.wikipathways.org/figures/PMC10907749__F4.html
Set type: pathway
Association: protein-pathway associations extracted from figures in published literature
Measurement: association by literature curation

Genes (8):
TLR4, IFNG, STAT6, ARG1, CCR5, SOCS2, STAT3, NLRP3
